Organism: Homo sapiens
Source: Harmonizome dataset TISSUES Text-mining Tissue Protein Expression Evidence Scores
Set type: tissue
Association: protein-tissue associations from automated text-mining of biomedical literature
Measurement: association by text-mining

Genes (181):
NOS3, OLR1, KNG1, VCAM1, ICAM1, AKT1, SELE, GPR79P, CYP2J2, ATP5MF, CYP2C8, PLA2G6, CYYR1, ATP5MG, HHIPL2, TNF, HHIPL1, DECR1, F3, CCL2, SOD2, NOX4, CDH5, LPA, SERPINE1,
CSN3, DHCR24, PPIG, CASP3, MAEA, ATP5F1D, PRCP, MTM1, CYP2C9, VWF, PNPLA2, EGFL7, EDN1, CRP, CDC23, FLT1, CXCL8, PTHLH, ADCY2, EFNB2, CAT, IL6, RETN, SELP, KDR,
TRAF3IP2, TRPC3, ATP5MC3, MIR217, BRAP, IL1B, TLR2, TLR4, PRMT3, HPSE, MT1B, LIPG, ENHO, TAC1, HMOX1, GH1, TMSB4X, ANXA5, ACE, APOA1, RXFP4, SLC4A7, JUN, XDH, RPIA,
FGF2, MT1H, AGTR1, OCLN, ROCK2, AIFM1, HSP90AA1, CLDN1, PPARG, BIRC2, CLDN7, ADCY10, NR2F2, LGALS2, CASP9, GGA1, SELL, PFKP, PGF, HES7, SPRED1, NFKBIA, C1GALT1C1, SCARB1, MPO,
POPDC1, NOTCH3, SMPD1, HSF1, GRK5, SLC4A11, MMP1, IGLV3-10, PIGS, CDKN3, CAV1, BDKRB1, MAPK3, BAX, HES4, COL8A2, NAMPT, SIAH2, KCNJ8, APOE, PTGS1, AHCY, SIRT1, HNRNPD, NOTCH4,
EPHB4, INS, ITGAV, PLAT, HMGCR, HEYL, PSG5, JAG1, CADM1, RAC3, LIPA, HES3, RAC1, FOXO1, MT1E, ITGAM, COX8A, COL18A1, GCH1, CCR3, TFPI, SCG2, VEGFA, LPL, MAPK14,
NEFM, HDAC8, CDC42, DNTT, BMP2, UTS2, LEP, HES6, DNAH8, SEMA3C, MARCKS, PTGS2, IL1A, FBLN2, SLC23A1, PLA2G1B, ANGPT1, FGF17, PPIA, MSR1, P2RY2, TBX18, SIAH1, EFEMP1, TGFB1,
BCL2, TJP1, P4HB, EGLN2, SST, SRC

Set: coronary artery endothelial cell
